Compound: WAY-298015
Species: Homo sapiens
Database: Probes & Drugs

Targets (6):
- CASP7 (caspase 7): biochemical pActivity 5.4
- HTT (huntingtin): biochemical pActivity 5.6
- KDM4E (lysine demethylase 4E): biochemical pActivity 5.05
- CASP1 (caspase 1): biochemical pActivity 5.1
- HSD17B10 (hydroxysteroid 17-beta dehydrogenase 10): biochemical pActivity 5.5
- TSHR (thyroid stimulating hormone receptor): biochemical pActivity 5.0
